# hsa-miR-4684-3p

Organism: Homo sapiens
Source: Harmonizome dataset TargetScan Predicted Nonconserved microRNA Targets
Set type: microRNA
Association: target gene-microRNA associations predicted using nonconserved miRNA seed sequences
Measurement: association by computational motif search

Genes (255):
GSTA2, PCDH7, AK9, INHBA, NPHP3, GSTA1, HFM1, AADACL2, YAF2, FCGR2B, KIAA0586, ELOVL4, PTHLH, FCER1A, TMEM120B, GSTA3, SDR42E1, FAM111B, PCDH9, SYTL2, DENND1B, VPS41, TUBB, MID1, CLEC3A,
MFAP5, ZNF260, CCDC63, TM4SF18, SLC25A40, MACROH2A1, ZBTB35, FN3KRP, DNA2, E2F8, NAALADL2, F2RL1, TMEM45B, KRTAP1-5, CEACAM5, C16orf54, CHIC2, GSTA5, NEUROD6, CYB561, ZAR1, CLCN3, UBR2, CDC16, MTAP,
ACADL, CHRNA6, MIER1, EXT2, EXOC7, CDCA8, ZNF367, IL1A, INSYN2A, TCF12, IMPG1, AGTR1, TDRD6, HDAC9, OPN1SW, LYZ, PNRC1, RGS21, LCMT2, GPRASP1, ZNF25, MAP3K21, ADAM28, BAAT, PDE3A,
ATG12, MARCHF1, USO1, MYOZ2, CABLES2, C4orf46, MPLKIP, ZSCAN32, GINS3, PTMA, ZFYVE9, BCL6B, MAP2, PRPF39, PEX5L, ODR4, SLC17A6, FAM168A, SART3, TBC1D1, HNRNPUL2, HOXA11, RAB6C, RASA4, POLK,
FAM241A, ACSL6, VSIG1, DCTN3, ABCB9, CFHR3, ERBIN, BTC, HPCAL4, PKIA, EPCIP, RAVER2, NUP54, LRBA, BNIP3, GFRA1, CFHR4, GATA6, CORO2A, BRD10, ZNF689, ASCC3, RAB2A, ZNF324B, MMP19,
TMED5, ARFGEF1, CARHSP1, UCHL3, FZD7, PSMD5, ZNF473, CTNNA2, BNIP3L, FCRL4, PSME4, ACKR3, SRGAP2, CTNNB1, AMIGO2, CDC40, ZFYVE16, NAP1L3, SENP6, NDFIP2, NABP1, ITPK1, RET, PLAC8, G6PC3,
ZNF22-AS1, SYPL1, SNTG2, TCP1, ANKRD6, SLC6A12, GTF2H2C_2, ZNF583, L3HYPDH, RSL1D1, EPAS1, SERPINI1, FNIP2, DCAF13, ASB7, GTF2H2, GK, GTF2H2C, MCUB, FAM110C, ANKRD44, VMP1, SPTLC2, ASB11, HOMER2,
EMCN, CEP128, ZNF766, OTULIN, MCUR1, ZNF646, ICA1L, STK26, ALDOB, HMGN2, DENND5A, OPA1, INTS6, RILPL1, NHLRC2, ANKRD33B, KDM2B, FLRT2, RIMS2, LHX8, DYNAP, INPP4B, CDC20B, AKIRIN1, CACNA1B,
CAMK2N1, DENND4C, FGF5, FAM161A, LOC100130451, G3BP2, PHYHD1, NUDT21, FOXH1, LPP, SRPRB, BMERB1, PTPN2, JADE1, HMGN4, NUDT12, ZAR1L, SH2D1B, PHAX, POU4F2, ZSCAN31, GNAI3, PSD3, SOX11, CD164,
ZBTB41, URM1, MUC15, LITAF, NUAK2, CACNA2D4, GBA3, ZFP42, TOP2A, IQSEC1, PTPN11, ELF3, SEMA6D, MALL, N4BP3, LRP2BP, KCTD14, AFG2B, CDC42SE1, GIMAP1, RHAG, TBCCD1, ZNF552, NUMBL, RPRM,
MCOLN3, PCBD1, GPR137C, WNT5A, CLDN6

Link: http://www.targetscan.org/cgi-bin/targetscan/vert_70/targetscan.cgi?mirg=hsa-miR-4684-3p
